Organism: Homo sapiens
Source: miEAA, miRTarBase mature

microRNAs (23):
- hsa-miR-1224-3p
- hsa-miR-1245a
- hsa-miR-1260a
- hsa-miR-1260b
- hsa-miR-138-2-3p
- hsa-miR-4437
- hsa-miR-4482-3p
- hsa-miR-4685-5p
- hsa-miR-4735-5p
- hsa-miR-4775
- hsa-miR-5088-5p
- hsa-miR-532-3p
- hsa-miR-590-3p
- hsa-miR-6513-3p
- hsa-miR-6749-3p
- hsa-miR-6778-3p
- hsa-miR-6819-3p
- hsa-miR-6837-5p
- hsa-miR-6872-3p
- hsa-miR-6877-3p
- hsa-miR-7113-5p
- hsa-miR-7159-3p
- hsa-miR-8079

microRNA set: SLC35E4
